BCLAF1 (Homo sapiens): relations recorded in curated interaction databases

BCLAF1 interacts with AATF (BioGRID) [PMID 31363146]; ABI1 (IntAct/BioGRID) [PMID 31980649]; ACE2 (BioGRID) [PMID 36057605]; ACTC1 (BioGRID) [PMID 30890647]; AHSA1 (BioGRID) [PMID 26693507]; ALKBH3 (BioGRID) [PMID 25944111]; ALYREF (IntAct/BioGRID) [PMID 26496610]; ANLN (BioGRID) [PMID 31586073]; APOBEC3B (IntAct/BioGRID) [PMID 26496610]; ARAF (IntAct/BioGRID) [PMID 32707033]; ARGLU1 (IntAct/BioGRID) [PMID 30698747, 33961781]; ARK2N (BioGRID) [PMID 35831314]; ARL4D (BioGRID) [PMID 35844135]; ARRB1 (IntAct/BioGRID) [PMID 17620599]; ARRB2 (IntAct/BioGRID) [PMID 17620599]; ASB18 (BioGRID) [PMID 24337577]; ASB3 (BioGRID) [PMID 24337577]; ASXL1 (BioGRID) [PMID 32683582]; ATF1 (BioGRID) [PMID 29884807, 35271311]; AURKB (BioGRID) [PMID 31586073]; BAG3 (BioGRID) [PMID 23824909]; BARD1 (BioGRID) [PMID 22990118]; BCL2 (IntAct/HPRD) [PMID 10330179, 23541952]; BCL2L1 (HPRD) [PMID 10330179]; BIRC3 (BioGRID) [PMID 30948266].
BCLAF1 interacts with BMI1 (IntAct/BioGRID) [PMID 24457600, 34316702]; BRD4 (BioGRID) [PMID 32416067, 35987950]; BRD7 (BioGRID) [PMID 30940648]; BTBD8 (BioGRID) [PMID 29262337]; BTF3 (BioGRID) [PMID 33644029]; BTRC (BioGRID) [PMID 36199071]; CAMKV (BioGRID) [PMID 33961781]; CAND1 (IntAct/BioGRID) [PMID 21145461]; CASP10 (IntAct) [PMID 23541952]; CBX8 (IntAct/BioGRID) [PMID 21282530]; CCNB1 (BioGRID) [PMID 27030811]; CCNF (BioGRID) [PMID 36114006]; CCP110 (IntAct) [PMID 35709258]; CD2BP2 (BioGRID) [PMID 35271311]; CD9 (BioGRID) [PMID 35831314]; CDC5L (IntAct) [PMID 20467437]; CDK11B (BioGRID) [PMID 35831314]; CDK12 (IntAct/BioGRID) [PMID 26496610]; CDK2 (BioGRID) [PMID 26496610]; CDK7 (IntAct/BioGRID) [PMID 32707033, 36042349]; CDKL2 (IntAct/BioGRID) [PMID 32707033]; CDKN2AIPNL (IntAct/BioGRID) [PMID 26496610]; CEP170 (IntAct) [PMID 35709258]; CEP192 (IntAct) [PMID 35709258]; CEP63 (IntAct) [PMID 35709258].
BCLAF1 interacts with CFTR (IntAct) [PMID 29924966, 36012204]; CHCHD2 (BioGRID) [PMID 33961781]; CHD1 (BioGRID) [PMID 12890497]; CHD3 (BioGRID) [PMID 28977666]; CHD4 (BioGRID) [PMID 28977666]; CHMP4B (BioGRID) [PMID 31586073]; CHTOP (IntAct/BioGRID) [PMID 26496610]; CIC (BioGRID) [PMID 29844126]; CIT (BioGRID) [PMID 31586073]; CLK1 (BioGRID) [PMID 12890497]; CLK2 (IntAct/BioGRID) [PMID 23602568, 28514442, 32707033, 33961781]; CLK3 (IntAct/BioGRID) [PMID 23602568, 33961781]; CMTR1 (BioGRID) [PMID 30320910]; COQ2 (IntAct/BioGRID) [PMID 29128334]; CORO2A (IntAct/BioGRID) [PMID 28514442, 33961781]; CPSF6 (BioGRID) [PMID 35271311]; CRY1 (IntAct) [PMID 23133559]; CSNK2A1 (IntAct/BioGRID) [PMID 22113938, 32707033, 33961781, 36736316]; CSNK2A2 (IntAct/BioGRID) [PMID 26186194, 32707033, 36736316]; CSNK2A3 (BioGRID) [PMID 36736316]; CSNK2B (BioGRID) [PMID 35271311]; CTBP1 (IntAct) [PMID 31041561]; CUL3 (IntAct/BioGRID) [PMID 21145461]; CUL7 (BioGRID) [PMID 24711643]; CYLD (BioGRID) [PMID 27591049].
BCLAF1 interacts with DCAF8 (BioGRID) [PMID 35831314]; DCAF8L2 (BioGRID) [PMID 35487060]; DDRGK1 (BioGRID) [PMID 32807901]; DDX21 (BioGRID) [PMID 35271311]; DDX23 (BioGRID) [PMID 34079125]; DDX39B (IntAct/BioGRID) [PMID 26496610, 27684187]; DHX40 (BioGRID) [PMID 34079125]; DHX8 (BioGRID) [PMID 34079125]; DLD (IntAct/BioGRID) [PMID 29128334]; DNAJC25 (BioGRID) [PMID 33957083]; DOK2 (IntAct/BioGRID) [PMID 31980649]; DYRK2 (IntAct/BioGRID) [PMID 32707033]; ECT2 (BioGRID) [PMID 31586073]; EGFR (BioGRID) [PMID 18271526, 24797263, 28065597]; EIF3F (BioGRID) [PMID 31527668]; EIF4A3 (IntAct) [PMID 23084401]; ELK4 (IntAct/BioGRID) [PMID 31980649]; EMD (IntAct/BioGRID/HPRD) [PMID 15009215]; EPHX1 (BioGRID) [PMID 35831314]; ERH (IntAct/BioGRID) [PMID 20360068, 33961781]; ESR1 (IntAct/BioGRID) [PMID 21182205, 33731348]; ESR2 (IntAct) [PMID 21182203]; FANCD2 (BioGRID) [PMID 31180492]; FBP1 (BioGRID) [PMID 32041737]; FBXW7 (BioGRID) [PMID 33658012].
BCLAF1 interacts with FHL1 (BioGRID) [PMID 29434030]; FMR1 (IntAct/BioGRID) [PMID 26496610, 29395067, 32525608]; FUS (BioGRID) [PMID 29884807, 35271311]; FXR1 (IntAct/BioGRID) [PMID 26496610, 29395067]; GAN (BioGRID) [PMID 26460568]; GATA4 (BioGRID) [PMID 35182466]; GLDC (BioGRID) [PMID 34244482]; GLE1 (BioGRID) [PMID 32460013]; GRB2 (IntAct) [PMID 12577067]; GRK5 (BioGRID) [PMID 22952844]; GRWD1 (BioGRID) [PMID 29991511]; GSK3A (BioGRID) [PMID 27684187]; GSPT2 (BioGRID) [PMID 33961781]; H2AC14 (BioGRID) [PMID 35831314]; H2BC21 (BioGRID) [PMID 35271311]; H3C1 (BioGRID) [PMID 26527279]; H3C10 (BioGRID) [PMID 26527279]; H3C11 (BioGRID) [PMID 26527279]; H3C12 (BioGRID) [PMID 26527279]; H3C2 (BioGRID) [PMID 26527279]; H3C3 (BioGRID) [PMID 26527279]; H3C4 (BioGRID) [PMID 26527279]; H3C6 (BioGRID) [PMID 26527279]; H3C7 (BioGRID) [PMID 26527279]; H3C8 (BioGRID) [PMID 26527279].
BCLAF1 interacts with H4C1 (BioGRID) [PMID 30804502]; H4C11 (BioGRID) [PMID 30804502]; H4C12 (BioGRID) [PMID 30804502]; H4C13 (BioGRID) [PMID 30804502]; H4C14 (BioGRID) [PMID 30804502]; H4C15 (BioGRID) [PMID 30804502]; H4C16 (BioGRID) [PMID 30804502]; H4C2 (BioGRID) [PMID 30804502]; H4C3 (BioGRID) [PMID 30804502]; H4C4 (BioGRID) [PMID 30804502]; H4C5 (BioGRID) [PMID 30804502]; H4C6 (BioGRID) [PMID 30804502]; H4C8 (BioGRID) [PMID 30804502]; H4C9 (BioGRID) [PMID 30804502]; HDAC11 (IntAct/BioGRID) [PMID 23752268]; HMGB1 (IntAct/BioGRID) [PMID 29721183]; HNF1B (BioGRID) [PMID 27684187]; HNF4A (BIND) [PMID 14988562]; HNRNPC (BioGRID) [PMID 33961781]; HNRNPCL1 (BioGRID) [PMID 33961781]; HSF1 (BioGRID) [PMID 36339263]; HSPA8 (BioGRID) [PMID 32687490]; HTATSF1 (BioGRID) [PMID 35831314]; IK (BioGRID) [PMID 35831314]; IQGAP1 (BioGRID) [PMID 27684187].
BCLAF1 interacts with ISG15 (BioGRID) [PMID 33024031]; IWS1 (BioGRID) [PMID 35831314]; KIF14 (BioGRID) [PMID 31586073]; KIF20A (BioGRID) [PMID 31586073]; KIF23 (BioGRID) [PMID 31586073]; L1TD1 (IntAct) [PMID 25702638]; LARP4B (BioGRID) [PMID 33961781]; LEMD3 (HPRD) [PMID 15681850]; LLGL2 (BioGRID) [PMID 33961781]; LMNB1 (BioGRID) [PMID 35271311]; LOXL2 (BioGRID) [PMID 31409639]; LRRK2 (IntAct) [PMID 31046837]; LUC7L (IntAct/BioGRID) [PMID 26186194, 28514442, 33961781]; LUC7L2 (IntAct/BioGRID) [PMID 26186194, 28514442, 33961781]; LUZP4 (BioGRID) [PMID 25662211]; MAGOH (IntAct) [PMID 23084401]; MAP2K5 (IntAct/BioGRID) [PMID 32707033]; MAP4K1 (IntAct/BioGRID) [PMID 32707033]; MAPT (IntAct) [PMID 35063084]; MARK3 (IntAct/BioGRID) [PMID 32707033]; MATR3 (BioGRID) [PMID 29511296]; MCM7 (IntAct) [PMID 23764002]; MED4 (IntAct/BioGRID) [PMID 25281560]; MEN1 (BioGRID) [PMID 35850772]; MERTK (HPRD) [PMID 16055720].
BCLAF1 interacts with MKRN2 (BioGRID) [PMID 32460013]; MKRN3 (BioGRID) [PMID 32460013]; MOV10 (BioGRID) [PMID 22658674]; MRPS2 (BioGRID) [PMID 35831314]; MTA3 (IntAct) [PMID 26028330]; MTCH2 (BioGRID) [PMID 27684187]; MYC (BioGRID) [PMID 35013218, 36424410]; MYCN (BioGRID) [PMID 35013218]; MYH7B (IntAct/BioGRID) [PMID 26496610]; MYO10 (BioGRID) [PMID 36861887]; NAA40 (BioGRID) [PMID 33916271]; NANOG (BioGRID) [PMID 26687479]; NCBP1 (IntAct) [PMID 32960270]; NCBP2 (IntAct) [PMID 32960270]; NCBP3 (IntAct) [PMID 32960270]; NDN (IntAct/BioGRID) [PMID 32529326]; NEK4 (IntAct/BioGRID) [PMID 25798074]; NFX1 (BioGRID) [PMID 31059266]; NHLRC2 (BioGRID) [PMID 31594818]; NKAPD1 (BioGRID) [PMID 33961781]; NOLC1 (BioGRID) [PMID 35831314]; NTRK1 (BioGRID) [PMID 25921289]; NUP43 (BioGRID) [PMID 26912792, 37689310]; NUPR1 (BioGRID) [PMID 32780723]; NXF1 (BioGRID) [PMID 22658674, 29395067].
BCLAF1 interacts with OBSL1 (BioGRID) [PMID 24711643]; ODF2 (IntAct) [PMID 35709258]; OGT (BioGRID) [PMID 32994395]; OVOL2 (BioGRID) [PMID 35896951]; PABPN1 (IntAct/BioGRID) [PMID 26496610]; PAGE4 (BioGRID) [PMID 32698014]; PAIP2B (BioGRID) [PMID 33961781]; PAN2 (BioGRID) [PMID 23398456]; PARK7 (IntAct/BioGRID) [PMID 29128334]; PAXIP1 (BioGRID) [PMID 22990118]; PDGFRB (IntAct/BioGRID) [PMID 26496610]; PDK1 (IntAct/BioGRID) [PMID 32707033]; PER1 (BioGRID) [PMID 33961781]; PHRF1 (BioGRID) [PMID 32460013]; PIN1 (BioGRID/HPRD) [PMID 16055720]; PINK1 (BioGRID) [PMID 31300519]; PLEKHA4 (BioGRID) [PMID 31091453]; PNN (IntAct/BioGRID) [PMID 18794151, 28514442, 33961781]; POC5 (IntAct) [PMID 35709258]; POLDIP3 (IntAct/BioGRID) [PMID 26496610]; PPHLN1 (IntAct/BioGRID) [PMID 26496610]; PPP1CC (BioGRID) [PMID 30344098]; PRC1 (BioGRID) [PMID 31586073]; PRKCD (IntAct) [PMID 17938203]; PRKCE (IntAct/BioGRID) [PMID 31980649].
BCLAF1 interacts with PRKN (BioGRID) [PMID 32929329, 35256949]; PRMT1 (IntAct/BioGRID) [PMID 26496610, 34728620]; PRMT8 (IntAct/BioGRID) [PMID 26186194, 28514442, 33961781]; PRP4K (BioGRID) [PMID 35271311]; PSME3 (BioGRID) [PMID 29934401]; PTTG1IP (BioGRID) [PMID 35831314]; RAB5A (IntAct/BioGRID) [PMID 31980649]; RAD18 (BioGRID) [PMID 31076518]; RAF1 (BioGRID) [PMID 36244648]; RBBP6 (BioGRID) [PMID 32460013]; RBM39 (BioGRID) [PMID 28302793, 35271311]; RBMXL1 (IntAct/BioGRID) [PMID 26496610]; RBX1 (BioGRID) [PMID 30349055]; RC3H1 (BioGRID) [PMID 30209976]; RC3H2 (BioGRID) [PMID 30209976]; RHBDD1 (BioGRID) [PMID 31177093]; RIOK2 (IntAct/BioGRID) [PMID 32707033]; RIPK4 (IntAct/BioGRID) [PMID 32707033]; RNF113A (BioGRID) [PMID 35819319]; RNF2 (BioGRID) [PMID 24457600]; RNF31 (BioGRID) [PMID 27545878]; RNF4 (BioGRID) [PMID 29180619]; RNF40 (BioGRID) [PMID 35271311]; RNPS1 (IntAct) [PMID 17353931]; RP1 (IntAct/BioGRID) [PMID 30021884].
BCLAF1 interacts with RPL27 (BioGRID) [PMID 35831314]; RPL31 (BioGRID) [PMID 35831314]; RPL5 (BioGRID) [PMID 35831314]; RPS15 (BioGRID) [PMID 35831314]; RPS3 (BioGRID) [PMID 35831314]; RPS9 (BioGRID) [PMID 26344197]; RSL1D1 (BioGRID) [PMID 35831314]; RTN4 (BioGRID) [PMID 35831314]; SART3 (BioGRID) [PMID 24984263]; SECTM1 (IntAct/BioGRID) [PMID 30833792]; SF3A1 (BioGRID) [PMID 35271311]; SF3A2 (BioGRID) [PMID 35271311]; SF3B1 (BioGRID) [PMID 35271311]; SFPQ (IntAct) [PMID 20932480]; SIRT6 (BioGRID) [PMID 34244565]; SMC5 (IntAct) [PMID 36373674]; SMURF1 (BioGRID) [PMID 23184937]; SNIP1 (IntAct/BioGRID) [PMID 18794151, 26186194, 28514442, 30404004, 33961781]; SNRNP40 (BioGRID) [PMID 37689310]; SNRNP70 (IntAct/BioGRID) [PMID 28514442, 29802200, 33961781]; SNRPA (BioGRID) [PMID 35271311]; SNRPB (BioGRID) [PMID 35271311]; SNRPC (BioGRID) [PMID 33961781, 35271311]; SNRPF (BioGRID) [PMID 35271311]; SNW1 (IntAct) [PMID 18794151, 20467437].
BCLAF1 interacts with SOX2 (BioGRID) [PMID 21280222]; SPDL1 (BioGRID) [PMID 30258100]; SPEN (IntAct/BioGRID) [PMID 26496610]; SPIN1 (BioGRID) [PMID 26186194]; SRPK1 (IntAct/BioGRID) [PMID 23602568, 32707033]; SRPK2 (IntAct/BioGRID) [PMID 23602568, 26167880, 32707033, 33961781]; SRRM1 (BioGRID/HPRD) [PMID 16055720, 16159877]; SRRM2 (HPRD) [PMID 16055720]; SRSF11 (BioGRID) [PMID 33961781]; SRSF6 (BioGRID) [PMID 33961781]; SRSF7 (BioGRID) [PMID 33961781]; SRSF9 (IntAct/BioGRID) [PMID 26496610]; SSRP1 (BioGRID) [PMID 35271311]; STAG2 (BioGRID) [PMID 31010829]; STAU1 (BioGRID) [PMID 30948266, 36232890]; STK17A (BioGRID) [PMID 36736316]; STK17B (BioGRID) [PMID 36736316]; SUPT5H (BioGRID) [PMID 35271311]; SUZ12 (BioGRID) [PMID 24457600]; TAF15 (BioGRID) [PMID 29884807]; TARDBP (BioGRID) [PMID 20020773]; TBCK (IntAct/BioGRID) [PMID 32707033]; TCOF1 (BioGRID) [PMID 35831314]; TET2 (BioGRID) [PMID 30404004]; THOC1 (IntAct/BioGRID) [PMID 26496610].
BCLAF1 interacts with THOC2 (IntAct/BioGRID) [PMID 26496610]; THOC3 (IntAct/BioGRID) [PMID 26496610]; THOC5 (IntAct/BioGRID) [PMID 26496610]; THOC6 (IntAct/BioGRID) [PMID 26496610]; THOC7 (IntAct/BioGRID) [PMID 26496610]; THRAP3 (IntAct/BioGRID/HPRD) [PMID 16055720, 18794151, 26344197, 26496610, 33961781]; TNIP2 (BioGRID) [PMID 27609421]; TOP1 (BioGRID) [PMID 35271311]; TRIB2 (IntAct/BioGRID) [PMID 32707033]; TRIM25 (IntAct) [PMID 23853584]; TRIM67 (BioGRID) [PMID 36215168]; TRIP4 (BioGRID) [PMID 27684187]; TSSK6 (IntAct/BioGRID) [PMID 32707033]; TXN (IntAct) [PMID 34237247]; U2AF2 (IntAct/BioGRID) [PMID 28514442, 33961781]; UFL1 (BioGRID) [PMID 32807901]; UHRF2 (BioGRID) [PMID 27114453]; UNK (BioGRID) [PMID 25737280]; USP7 (BioGRID) [PMID 36243803]; VCP (BioGRID) [PMID 23383273]; VIRMA (IntAct/BioGRID) [PMID 26496610]; VRK3 (BioGRID) [PMID 28927264]; WDR5 (BioGRID) [PMID 33022573]; WEE2-AS1 (BioGRID) [PMID 36123327]; WSB2 (BioGRID) [PMID 33961781].
BCLAF1 interacts with WWP1 (BioGRID) [PMID 35264565]; XPO1 (BioGRID) [PMID 26673895]; XRCC6 (BioGRID) [PMID 30585729]; YES1 (IntAct/BioGRID) [PMID 31980649]; YWHAG (IntAct/BioGRID/HPRD) [PMID 15324660, 17353931, 28514442, 33961781]; ZBTB1 (BioGRID) [PMID 24657165]; ZBTB18 (IntAct) [PMID 35800763]; ZBTB2 (BioGRID) [PMID 33301849]; ZC3H11A (IntAct/BioGRID) [PMID 26496610]; ZC3H18 (IntAct/BioGRID) [PMID 29298432]; ZMIZ1 (BioGRID) [PMID 26522984]; ZPBP (HPRD) [PMID 16055720]; ZRANB1 (BioGRID) [PMID 35944360].
BCLAF1 is in a complex with PNN (IntAct) [PMID 14681455, 18794151]; SNIP1 (IntAct) [PMID 14681455, 18794151]; SNW1 (IntAct) [PMID 14681455, 18794151]; THRAP3 (IntAct) [PMID 14681455, 18794151].